Organism: Homo sapiens
Source: Enrichr library ARCHS4 TFs Coexp
Set type: genes whose expression correlates most with the named gene across public RNA-seq samples
Resource: http://amp.pharm.mssm.edu/archs4

Genes (299):
PRCC, LSP1, BTN1A1, TAF4B, ALG1L15P, INPP5D, ZSCAN4, BORCS6, RP11-554D14.4, DUXB, EIF4A3, RAC2, RHOXF2B, PRAMEF14, MRPS12, HLA-DMA, GPR132, PRAMEF9, PRAMEF25, RP11-490H24.5, AMDHD2, LEUTX, TIMM8A, PTBP1, NR1H2,
RP11-257K9.8, MRPL4, NSUN5, GADD45GIP1, HCLS1, DOK3, C1DP2, DCAF15, RNF167, ZNF394, GMIP, PTPN6, DPPA3P2, FKBPL, RPL28, TXNDC11, RP11-330H6.5, RARRES2P2, ATP13A1, ARL4D, XXBAC-BPG246D15.9, POP7, SRSF9, ATG2A, SLC25A6,
GTPBP6, ZSCAN5B, RPL18, DPPA3, RP11-402P6.12, SERTAD1, PRPF31, CCNE1, DNAJC15, BIK, ANGPTL6, LAPTM5, KLF16, HNRNPCL4, THAP7, CDR2, RP11-432M8.17, PPAN, P2RX5, GRWD1, CD22, AC005682.6, MRPL12, PRAMEF1, MAP4K1,
PRAMEF8, MBD3L3, RPL8, PRAMEF26, PPP6R1, HGH1, GRB2, TRMT1, AL135745.1, SYK, RP11-1217F2.22, OAZ1, TNFSF9, RPL29, RP11-402P6.15, HLA-DRB1, SF3B4, TRIM60, PRELID1, FAM151A, CD79B, TCOF1, RABEP2, TNFRSF13B, CD70,
IRF5, CORO1A, FCRLA, PRAMEF17, CCDC86, TFEB, UBALD2, WAS, GRAP, NOC4L, KLF17, RRP9, PRAMEF20, FNBP1, ARHGDIA, TPRX1, PRAMEF22, PPAN-P2RY11, YY1, TRIM28, NRROS, MRPS2, PFN1, KHDC1L, HNRNPF,
PRAMEF6, CD53, ALPG, EIF3G, SERTAD3, CD19, SOX15, GINS3, MKNK2, CCDC137, CH507-9B2.1, RP11-561N12.2, XAB2, KHDC3L, YDJC, WDR4, DHFRP1, FAM162B, DPPA2, RFPL4A, PRAMEF12, MYBL2, SSX4, HLA-DQB1, GRK2,
CHAD, ESS2, SART1, CHERP, TRIM53AP, TAFA3, BTK, ARMC7, SNAPC2, RFPL4B, TNFRSF8, PDCL3, PRMT2IP, FAM53C, MYO1G, ASMTL, SIAH1, BECN2, PSORS1C2, CNPY3, AURKAIP1, SNAI1P1, PRAMEF11, PRAMEF5, CD79A,
MKRN4P, ZIM3, IGHD, ARID5A, RP11-88I21.1, PRAMEF15, GNB2, CXorf49, POLR2E, ATP1B3P1, EBI3, TRMT61A, HNRNPCL3, SYVN1, DUS3L, NELFB, ICAM3, YRDC, RBM42, PIM3, S1PR4, TRIM75, BAK1, BRDT, RNPS1,
URM1, PIP4P1, RRM2, SRM, KLRG2, HNRNPAB, MFSD2A, PRAMEF27, C1QBP, AC008810.1, PRAMEF19, CENPA, PRKD2, ELK1, RNASET2, RAVER1, CDT1, DUXA, SPMIP9, BYSL, RP11-1137G4.4, TACC3, RP11-20I20.1, MBD3L2, TAS1R1,
RBMY1A1, SSX2, SLC6A5, ATP2A3, BLK, CYBA, GIP, CTNNBL1, HLA-DRA, NAA11, IMP4, DDX39A, TPRX2, ARGFX, STXBP2, CSK, RP11-265D19.6, PRAMEF18, CLPP, UQCC4, CD74, SSX4B, SH3BP1, ZNF534, SHKBP1,
PCBP1, MRPL28, FRAT2, MYC, TRABD, RNF126, HNRNPCL1, DPPA5, TEX19, SNRPB, ZNF581, H2AX, TEAD4, KHDC1P1, IMPDH1, MTCO1P42, ZNF679, DHX34, MT-ND1, SNRPA, GPATCH3, RP11-341D18.2, MEF2B, FCER2, RPL10A,
ZNF735, CD37, RPUSD1, HCG4P5, TOMM40, BOP1, ZNF723, HNRNPCL2, RALY, PPP1CA, DPRX, AURKC, MAJIN, MED26, RRP1, SSX2B, CLASRP, BTLA, ZNF280A, NFKB2, MS4A1, SYNGR2, PRAMEF4, CTB-25J19.1

Gene list: ZNF296 human tf ARCHS4 coexpression
